glucosephosphate dehydrogenase deficiency
Danio rerio, Alliance of Genome Resources disease annotations

A carbohydrate metabolic disorder that is characterized by abnormally low levels of glucose-6-phosphate dehydrogenase (abbreviated G6PD or G6PDH).

Identifier: DOID:2862
Synonyms: deficiency of G-6PD; deficiency of glucose 6 phosphate dehydrogenase; G6PD deficiencies; G6PD Deficiency; Glucose-6-Phosphate Dehydrogenase Deficiencies; Glucose 6 Phosphate Dehydrogenase Deficiency
Parent terms: is a carbohydrate metabolic disorder; is a congenital hemolytic anemia
Child terms with annotated genes: favism (1)
Evidence codes: IEA electronic annotation

Associated genes (6):
- ifng1 (interferon gamma 1): implicated via orthology, IEA based on IFNG (Hsa)
- ifng1r (interferon gamma related): implicated via orthology, IEA based on IFNG (Hsa)
- il10 (interleukin 10): implicated via orthology, IEA based on IL10 (Hsa)
- il6 (interleukin 6 (interferon, beta 2)): implicated via orthology, IEA based on IL6 (Hsa)
- slc4a1a (solute carrier family 4 member 1a (Diego blood group)): marker via orthology, IEA based on SLC4A1 (Hsa)
- slc4a1b (solute carrier family 4 member 1b (Diego blood group)): marker via orthology, IEA based on SLC4A1 (Hsa)

Further genes annotated to more specific terms (1):
- g6pd (glucose-6-phosphate dehydrogenase)
